# Brain Hypoxia-Ischemia

Organism: Mus musculus
Source: Rat Genome Database disease ontology annotations
Evidence codes: IEP expression pattern; IMP mutant phenotype; ISO sequence orthology

A disorder characterized by a reduction of oxygen in the blood combined with reduced blood flow (ISCHEMIA) to the brain from a localized obstruction of a cerebral artery or from systemic hypoperfusion. Prolonged hypoxia-ischemia is associated with ISCHEMIC ATTACK, TRANSIENT; BRAIN INFARCTION; BRAIN EDEMA; COMA; and other conditions.

Genes annotated directly (104):
- Acvr2b (activin receptor IIB): severity, ISO PMID:27957679
- Ada (adenosine deaminase): ISO PMID:25720338
- Adk (adenosine kinase): ISO PMID:25720338
- Adnp (activity-dependent neuroprotective protein): ISO PMID:16938277
- Adora1 (adenosine A1 receptor): ISO PMID:25720338
- Agtr2 (angiotensin II receptor, type 2): ISO PMID:22569153
- Aif1 (allograft inflammatory factor 1): ISO PMID:19447505
- Aifm1 (apoptosis-inducing factor, mitochondrion-associated 1): ISO PMID:12871572; ISO PMID:28108258
- Bax (BCL2-associated X protein): treatment, ISO PMID:21189961; ISO PMID:24089674; ISO PMID:29635023
- Bcan (brevican): ISO PMID:15817274
- Bcl2 (B cell leukemia/lymphoma 2): treatment, ISO PMID:21189961; ISO PMID:24089674; ISO PMID:29635023
- Bcl2l1 (BCL2-like 1): ISO PMID:24195677
- Becn1 (beclin 1, autophagy related): ISO PMID:22449108; ISO PMID:25919564
- Bmal1 (basic helix-loop-helix ARNT like 1): ISO PMID:23336172
- Bmp4 (bone morphogenetic protein 4): ISO PMID:23236544
- Casp1 (caspase 1): ISO PMID:23046993
- Casp12 (caspase 12): ISO PMID:18603371
- Casp3 (caspase 3): ISO PMID:18603371; ISO PMID:23046993 | treatment, ISO PMID:21189961; ISO PMID:24089674; ISO PMID:27216999; 1 more
- Casp8 (caspase 8): ISO PMID:23046993 | treatment, ISO PMID:29635023
- Casp9 (caspase 9): ISO PMID:23046993 | treatment, ISO PMID:24089674
- Cast (calpastatin): ISO PMID:10318818
- Cat (catalase): treatment, ISO PMID:21978706
- Ccl2 (C-C motif chemokine ligand 2): ISO PMID:9270493
- Ccr2 (C-C motif chemokine receptor 2): ISO PMID:18095591
- Ccr5 (C-C motif chemokine receptor 5): ISO PMID:16516309
- Cdk5r1 (cyclin dependent kinase 5, regulatory subunit 1): treatment, ISO PMID:25665755
- Clock (clock circadian regulator): ISO PMID:23336172
- Cnp (2',3'-cyclic nucleotide 3' phosphodiesterase): ISO PMID:19747899
- Crp (C-reactive protein, pentraxin-related): ISO PMID:20220110
- Cs (citrate synthase): ISO PMID:15132986 | treatment, ISO PMID:15569775
- Csf1r (colony stimulating factor 1 receptor): ISO PMID:33101590 | exacerbates, ISO PMID:32522286
- Cxcr3 (C-X-C motif chemokine receptor 3): ISO PMID:17549754
- Daxx (Fas death domain-associated protein): ISO PMID:21843499
- Dnmt3a (DNA methyltransferase 3A): ISO PMID:23716065
- Egr1 (early growth response 1): ISO PMID:7684483
- Eif2s1 (eukaryotic translation initiation factor 2, subunit 1 alpha): ISO PMID:8092984
- Epha4 (Eph receptor A4): ISO PMID:21736568
- Epo (erythropoietin): ISO PMID:24034924 | treatment, ISO PMID:22156696
- Ero1a (endoplasmic reticulum oxidoreductase 1 alpha): ISO PMID:12694393
- Fadd (Fas associated via death domain): treatment, ISO PMID:29635023
- Fas (Fas cell surface death receptor): ISO PMID:21843499
- Fos (Fos proto-oncogene, AP-1 transcription factor subunit): ISO PMID:25262910
- Foxo3 (forkhead box O3): ISO PMID:24229603
- Fst (follistatin): ISO PMID:10415398
- Ghr (growth hormone receptor): ISO PMID:19524466
- Grin1 (glutamate receptor, ionotropic, NMDA1 (zeta 1)): ISO PMID:19761817
- Grin2a (glutamate receptor, ionotropic, NMDA2A (epsilon 1)): ISO PMID:19761817
- Grin2b (glutamate receptor, ionotropic, NMDA2B (epsilon 2)): ISO PMID:19761817
- Gsn (gelsolin): severity, ISO PMID:29466895
- Hcn1 (hyperpolarization activated cyclic nucleotide gated potassium channel 1): ISO PMID:19892002
- Hdac3 (histone deacetylase 3): ISO PMID:23716065
- Hif1a (hypoxia inducible factor 1, alpha subunit): ISO PMID:18210138; ISO from CTD PMID:23694759; ISO PMID:31784544 | treatment, ISO PMID:19595151
- Hmox1 (heme oxygenase 1): treatment, ISO PMID:25447631
- Hsp90aa1 (heat shock protein 90, alpha (cytosolic), class A member 1): ISO PMID:33008433
- Hspa1a (heat shock protein family A (Hsp70) member 1A): ISO PMID:22526757
- Hspa1b (heat shock protein family A (Hsp70) member 1B): ISO PMID:16397188
- Igf1 (insulin-like growth factor 1): ISO PMID:19766709 | treatment, ISO PMID:11672597; ISO PMID:23694759
- Igf2 (insulin-like growth factor 2): disease progression, ISO PMID:16787587
- Igfbp3 (insulin-like growth factor binding protein 3): ISO PMID:10709766
- Il1b (interleukin 1 beta): ISO PMID:23110519
- Il6 (interleukin 6): severity, ISO PMID:22117975
- Inhba (inhibin beta-A): ISO PMID:10415398 | severity, ISO PMID:27957679 | treatment, ISO PMID:10415398
- Irak1 (interleukin-1 receptor-associated kinase 1): ISO from CTD PMID:21925238
- Irak4 (interleukin-1 receptor-associated kinase 4): ISO from CTD PMID:21925238
- Ireb2 (iron responsive element binding protein 2): ISO PMID:27602087
- Kdr (kinase insert domain protein receptor): ISO PMID:21277350
- Map1lc3a (microtubule-associated protein 1 light chain 3 alpha): ISO PMID:25919564
- Map2 (microtubule-associated protein 2): ISO PMID:21300124
- Map3k5 (mitogen-activated protein kinase kinase kinase 5): ISO PMID:21843499
- Map3k7 (mitogen-activated protein kinase kinase kinase 7): ISO PMID:32734729
- Mapt (microtubule-associated protein tau): treatment, ISO PMID:25665755
- Mbd2 (methyl-CpG binding domain protein 2): ISO PMID:23716065
- Mbp (myelin basic protein): ISO PMID:23715956
- Mir140 (microRNA 140): severity, ISO PMID:34331407
- Mir17 (microRNA 17): IEP PMID:35085690
- Mir210 (microRNA 210): disease progression, IEP PMID:33402183; ISO PMID:24089674; ISO PMID:29568675 | treatment, ISO PMID:26875527
- Mmp3 (matrix metallopeptidase 3): treatment, ISO PMID:21038694
- Mpo (myeloperoxidase): ISO PMID:25720338
- Naglu (alpha-N-acetylglucosaminidase (Sanfilippo disease IIIB)): ISO PMID:25720338
- Nos2 (nitric oxide synthase 2, inducible): ISO from CTD PMID:23694759
- Nrf1 (nuclear respiratory factor 1): ISO PMID:18723421
- Ntrk1 (neurotrophic tyrosine kinase, receptor, type 1): ISO PMID:19633950
- Pdgfb (platelet derived growth factor subunit B): ISO PMID:10215166
- Plat (plasminogen activator, tissue): onset, ISO PMID:18467699
- Plau (plasminogen activator, urokinase): ISO PMID:18467699; ISO PMID:19587273
- Ppp1r1b (protein phosphatase 1, regulatory inhibitor subunit 1B): ISO PMID:23153068
- Prkdc (protein kinase, DNA activated, catalytic polypeptide): treatment, ISO PMID:30485360
- Ptpn5 (protein tyrosine phosphatase, non-receptor type 5): ISO PMID:10537057
- Ptprz1 (protein tyrosine phosphatase receptor type Z, polypeptide 1): ISO PMID:16041802
- Rnf146 (ring finger protein 146): ISO PMID:28108258
- Robo1 (roundabout guidance receptor 1): exacerbates, ISO PMID:31356825
- S100b (S100 protein, beta polypeptide, neural): severity, ISO PMID:14707571; ISO PMID:29568675
- Serpine1 (serine (or cysteine) peptidase inhibitor, clade E, member 1): ISO PMID:19587273
- Slc9a1 (solute carrier family 9 (sodium/hydrogen exchanger), member 1): ISO PMID:20883671
- Slit2 (slit guidance ligand 2): treatment, ISO PMID:31356825
- Spi1 (Spi-1 proto-oncogene): ISO PMID:10713349
- Srgap1 (SLIT-ROBO Rho GTPase activating protein 1): exacerbates, ISO PMID:31356825
- Tfam (transcription factor A, mitochondrial): ISO PMID:18723421
- Tlr2 (toll-like receptor 2): IMP PMID:28139935; ISO PMID:25530127; ISO PMID:26475712
- Tlr4 (toll-like receptor 4): ISO PMID:25530127
- Trf (transferrin): treatment, ISO PMID:22736466
- Trpc6 (transient receptor potential cation channel, subfamily C, member 6): ISO PMID:31784544
- Vegfa (vascular endothelial growth factor A): ISO from CTD PMID:23694759
- Zeb2 (zinc finger E-box binding homeobox 2): ISO PMID:31784544; ISO PMID:34852714

Further genes annotated to more specific terms (1):
Pnpo

Identifier: DOID:9003676
Synonyms: Anoxic Ischemic Encephalopathy; Brain Anoxia Ischemia; Cerebral Anoxia Ischemia; Cerebral Hypoxia Ischemia; Cerebral Ischemia-Anoxias; Hypoxic Ischemic Encephalopathy
Parent terms: is a brain ischemia; is a Brain Hypoxia
Child terms with annotated genes: pyridoxamine 5'-phosphate oxidase deficiency (1)
